Organism: Homo sapiens
Source: Enrichr library Metabolomics Workbench Metabolites 2022
Set type: enzymes and proteins linked to a metabolite
Resource: https://www.metabolomicsworkbench.org/

Genes (9):
PHOSPHO1 CHKB SMPD3 ENPP7 SMPD1 PCYT1A PCYT1B SMPD4 SMPD2

Set: Choline Phosphate
